Organism: Homo sapiens
Source: miEAA, GO Annotations indirect mature

microRNAs (125):
- hsa-let-7a-5p
- hsa-let-7b-5p
- hsa-let-7f-5p
- hsa-miR-1-3p
- hsa-miR-106b-5p
- hsa-miR-1205
- hsa-miR-1207-5p
- hsa-miR-1228-5p
- hsa-miR-1236-3p
- hsa-miR-124-3p
- hsa-miR-1249-5p
- hsa-miR-127-5p
- hsa-miR-128-3p
- hsa-miR-130a-3p
- hsa-miR-130b-3p
- hsa-miR-1321
- hsa-miR-155-3p
- hsa-miR-17-5p
- hsa-miR-193b-3p
- hsa-miR-205-5p
- hsa-miR-208a-5p
- hsa-miR-208b-5p
- hsa-miR-20a-5p
- hsa-miR-20b-5p
- hsa-miR-216a-3p
- hsa-miR-218-5p
- hsa-miR-22-5p
- hsa-miR-23a-3p
- hsa-miR-2681-5p
- hsa-miR-26b-5p
- hsa-miR-27a-3p
- hsa-miR-27b-3p
- hsa-miR-29a-3p
- hsa-miR-301a-3p
- hsa-miR-301b-3p
- hsa-miR-30a-5p
- hsa-miR-30b-5p
- hsa-miR-30c-5p
- hsa-miR-30d-5p
- hsa-miR-30e-5p
- hsa-miR-3124-3p
- hsa-miR-3127-5p
- hsa-miR-3140-3p
- hsa-miR-3150b-3p
- hsa-miR-3175
- hsa-miR-32-5p
- hsa-miR-331-3p
- hsa-miR-335-5p
- hsa-miR-346
- hsa-miR-3612
- hsa-miR-3666
- hsa-miR-3667-3p
- hsa-miR-3681-3p
- hsa-miR-3685
- hsa-miR-3691-3p
- hsa-miR-377-3p
- hsa-miR-384
- hsa-miR-3918
- hsa-miR-3928-5p
- hsa-miR-4268
- hsa-miR-4295
- hsa-miR-4302
- hsa-miR-4448
- hsa-miR-4510
- hsa-miR-4514
- hsa-miR-4528
- hsa-miR-454-3p
- hsa-miR-4689
- hsa-miR-4692
- hsa-miR-4710
- hsa-miR-4724-3p
- hsa-miR-4739
- hsa-miR-4756-5p
- hsa-miR-4763-3p
- hsa-miR-4773
- hsa-miR-4779
- hsa-miR-4784
- hsa-miR-4786-3p
- hsa-miR-4795-3p
- hsa-miR-484
- hsa-miR-485-3p
- hsa-miR-485-5p
- hsa-miR-503-5p
- hsa-miR-5088-5p
- hsa-miR-519a-3p
- hsa-miR-519b-3p
- hsa-miR-519c-3p
- hsa-miR-519d-3p
- hsa-miR-542-5p
- hsa-miR-5571-3p
- hsa-miR-5582-5p
- hsa-miR-5695
- hsa-miR-582-3p
- hsa-miR-582-5p
- hsa-miR-6127
- hsa-miR-6129
- hsa-miR-6130
- hsa-miR-6133
- hsa-miR-615-3p
- hsa-miR-648
- hsa-miR-650
- hsa-miR-6511b-5p
- hsa-miR-671-5p
- hsa-miR-6727-5p
- hsa-miR-6772-3p
- hsa-miR-6777-5p
- hsa-miR-6797-5p
- hsa-miR-6806-3p
- hsa-miR-6808-5p
- hsa-miR-6811-5p
- hsa-miR-6858-3p
- hsa-miR-6858-5p
- hsa-miR-6878-5p
- hsa-miR-6885-3p
- hsa-miR-6889-5p
- hsa-miR-6893-5p
- hsa-miR-7-5p
- hsa-miR-744-5p
- hsa-miR-7843-3p
- hsa-miR-7975
- hsa-miR-877-5p
- hsa-miR-92a-3p
- hsa-miR-92b-3p
- hsa-miR-93-5p
- hsa-miR-940

microRNA set: protein localization to endoplasmic reticulum exit site (GO:0070973)
